microRNA set: PME5
Species: Arabidopsis thaliana
Database: miEAA, NPInter mature

microRNAs (2):
ath-miR5628 ath-miR835-3p
